# Alternating hemiplegia of childhood ORPHA:2131

Organism: Homo sapiens
Source: Enrichr library Orphanet Augmented 2021
Set type: genes associated with a disease
Resource: http://www.orphadata.org/

Genes (104):
SCRT1, FRRS1L, SEZ6L, CACNA1B, ADGRB3, NRXN1, ATP1A3, CADM2, PMP2, KCNQ2, INSYN1, IGSF21, GRIN2B, GRIA2, CA10, RBFOX1, GRIA4, PTPN5, MAGI2, ST8SIA3, HTR5A, KCNC1, NTRK3, ASTN1, KCNA1,
UNC79, CAMK2A, NCAM1, MYT1L, MIR9-1HG, SCN3B, TCEAL5, ATP2B2, TTYH1, SLC6A1, SVOP, SLC1A2, GPM6B, OPCML, SLITRK1, SPHKAP, GABRG2, NCAN, TCEAL6, NRXN2, GFAP, GAD2, ADCYAP1R1, SLC35F1, ACTL6B,
CLVS2, TCEAL2, NSG2, GDAP1L1, RIT2, AMER2, RGMA, SLC24A2, CNTN2, GRID2, ATP1B2, STX1B, VSTM2B, SLC1A3, AQP4, ATP2B3, ADGRA1, CELF4, GRM1, LRRTM3, ELAVL3, ADCY8, LRRC3B, CACNA1A, SRRM4,
CTNNA2, TRPM3, DUSP26, JPH4, ZDHHC22, SCN2B, GRIA1, SYNPR, STMN4, PSD2, RFX4, MMD2, TMEM151B, KCNJ9, SNAP91, ATCAY, GABRA1, ARHGEF9, HCN1, ATP1A2, PLP1, GRM3, CADPS, ADCY2, GALNT17,
GABRG1, GAP43, TMEM130, CDH22
